HIVEP2 (HIVEP zinc finger 2)
Homo sapiens, ChEA3 tissue library, circulatory

Content: genes co-expressed with the factor in samples of this tissue

Co-expressed genes (299):
SIK3, NR3C1, SLC39A14, HSPA12A, BMPR1A, ENAH, MAP9, GLIS3, MAP4K3, FEM1C, ATP13A3, BLTP3B, CCDC91, ZNF558, CLDN12, LNPK, PNPLA8, MAML2, UGP2, AMMECR1, SLC11A2, ZNF655, CDC14B, PSD3, SPAG9,
SLC2A13, NFKBIZ, UGCG, PLEKHA2, CNST, YAP1, SLAIN2, DYNC2I1, GAREM1, BCL6, SOD2, MAPDA, TENT5A, TMEM167B, PALM2AKAP2, BHLHE41, GRAMD2B, TRAF3IP2, ABCA1, IRS1, WDFY2, B4GALT4, BEND6, RASAL2, RSPH3,
STAM, CUX1, IL1RAP, GPR135, ZBTB43, NKIRAS1, HSPB8, SMC5, OSBPL8, EIF2AK3, DRC9, AHI1, SPRED1, MR1, FRS2, PRKG1, CEBPD, KLHL15, UGGT2, MXI1, KDM4C, C1QTNF1, PID1, PPFIA4, PDK1,
UST, RABGEF1, TIAM1, PIM1, TNS1, SLCO3A1, AOPEP, LGR4, IFRD1, ABAT, TNFRSF9, SERTAD2, MYOCD, SOCS5, SPRED2, FAS, TEAD1, DTWD1, UMAD1, VWA8, ZNF470, PITPNC1, DSE, SAMTOR, LRP12,
VPS37A, DDR2, NBPF10, CCL2, GSE1, HEPH, FAM47E-STBD1, OSMR, AP4E1, TPTEP1, CCDC186, NIBAN1, PAPPA, LMLN, IL1R1, CLIP4, SDC2, TTPAL, SGTB, SIPA1L1, GNG2, RAB31, TCTN1, ZHX3, DYRK2,
SLC39A6, FNIP2, MYSM1, WDR20, FYRD1, RBPMS, AHR, CBLB, ASPH, GFPT1, MBOAT2, NHS, AMPD3, CLMP, CREG1, ASAH1, RRAD, NBPF14, SAMD8, VCAN, CDC42EP3, KCTD9, PCSK7, KLF9, RAB23,
USP54, GNE, DYNLT3, NF1, MRAS, FAM177A1, GLRX, ZBTB41, PHLPP2, KCTD18, SGPP1, PALLD, KIDINS220, MDFIC, WI2-1896O14.1, IL6, BMAL1, CTBS, PDE10A, NEK7, FAT1, RHOQ, BTAF1, ZNF528, CPEB4,
TAPT1, HYCC1, CYLD, APPL2, RAB21, EPS8, SCFD1, COL3A1, TUBE1, KLF5, COL1A2, MAN1A1, TUT7, RB1CC1, AZI2, ARHGAP5, ASH1L, ZNF12, THUMPD3, ST3GAL1, ATXN1, PRRX1, PRKAB2, ZNF550, MALT1,
DOCK11, LPAR1, RNASEL, MIA2, PCBP3, ZNF25, PDGFRA, BAG2, THAP6, PANX1, DOCK5, ZNF880, ARHGAP42, GOLIM4, HIF1A, BICC1, TMEM165, ARFGAP3, PTK2B, STC1, STK39, TBC1D23, TMED5, THBS2, FGF2,
FER, TMEM67, LONRF1, BEST1, ZNF44, DACT3, C11orf96, ARHGEF40, CSGALNACT2, UBE3A, GOLGB1, NEK1, STXBP6, AKT2, GATA4, PAK3, KIF21A, ZNF841, SLC2A5, ADD3, KREMEN1, CAMK2D, SIK2, SPEG, HSPD1P11,
ESYT2, TNFAIP3, GK5, CPED1, F3, SLC22A15, TMEM131, PDE8A, HDAC9, DYRK3, DNAJC27, SOWAHC, GFPT2, EVI5, DGKI, C3, LMO7, CD200, CA12, COL6A3, TLN2, EDNRA, PJA2, AP3S2, C3orf52,
ALDH1L2, SHOX2, PEAK1, SLC41A1, ZNF605, IRAK3, SMIM14, PRICKLE2, TTLL7, HLA-L, DIPK1A, SPPL2A, TRIM23, C1GALT1, FAM231D, FBN1, ZNF549, VLDLR, NEXN, AUH, METTL6, ROBO1, VSTM4, MINDY2
